Organism: Xenopus laevis
Source: Gene Ontology annotations
Aspect: molecular function
Evidence codes: IEA electronic annotation

Genes annotated directly (1):
- zdhhc15.L (zinc finger DHHC-type containing 15 L homeolog): enables, IEA

GO term: protein-cysteine S-stearoyltransferase activity
Catalysis of the transfer of a stearoyl (systematic name, octadecanoyl) group to a sulfur atom on the cysteine of a protein molecule, in the reaction: octadecanoyl-CoA + L-cysteinyl-[protein] = CoA + S-octadecanoyl-L-cysteinyl-[protein].
Identifier: GO:0140439
Parent terms: is a protein-cysteine S-acyltransferase activity
